Organism: Mus musculus
Source: CellMarker 2.0
Tissue: Lung
Condition: Lung Adenocarcinoma

Marker genes (5):
- Itgae (integrin alpha E, epithelial-associated): reported as CD103; experiment (PMID 34108686)
- Itgam (integrin alpha M): experiment (PMID 32269339, 34108686)
- Itgax (integrin alpha X): experiment (PMID 34108686)
- MHCII: experiment (PMID 34108686)
- Ptprc (protein tyrosine phosphatase receptor type C): experiment (PMID 34108686)

Cell type: Dendritic cell 2 (DC2), Lung, Lung Adenocarcinoma
Papers: A conserved dendritic-cell regulatory program limits antitumour immunity. Nature 2020 (PMID 32269339) | TIM-3 restrains anti-tumour immunity by regulating inflammasome activation. Nature 2021 (PMID 34108686)
